SARAH domain
Homo sapiens, Enrichr library InterPro Domains 2019

Set type: genes whose proteins contain a domain or belong to a family
Resource: https://www.ebi.ac.uk/interpro/

Genes (9):
RASSF1, RASSF2, RASSF3, RASSF4, RASSF5, RASSF6, SAV1, STK3, STK4
